Gene set: Chronic recurrent multifocal osteomyelitis
Species: Homo sapiens
Database: Enrichr library Rare Diseases AutoRIF Gene Lists
Set type: genes associated with a disease
Resource: https://amp.pharm.mssm.edu/geneshot/

Genes (67):
CASP1 NTM IBSP SH3BP2 LPIN2 IL1RN MAL CDA CCL4 TNF CCL11 PAM AHR AIDA BORA CD14 SP1 CHIA MARCO PIGN C6 EGFR UBC SARAF CAPS
IL19 CXCL10 CAD CD68 CAPS2 PTGS2 KIT CRP INPP5D NOD2 IL1B CSK RELCH IFNGR1 MIP ANG BAD GAL CCL2 STAT1 PYCARD RAG1 GALNT3 PSTPIP2 PTPN11
MAPK1 BCR CCL5 PSTPIP1 CCL3 MEFV ACE FBLIM1 IL10 NLRP3 MSC HLA-B CASP8 IL20 STAM SRC TLR4
